Nkx2-1 (NK2 homeobox 1)
Mus musculus, TransmiR v3, literature

Activated microRNAs (1):
- mmu-mir-1195: PMID 25763778

Repressed microRNAs (2):
- mmu-mir-200c: PMID 25763778
- mmu-mir-221: PMID 25763778
